microRNA set: Ganglia Spinal
Species: Homo sapiens
Database: miEAA, miRWalk Organs mature

microRNAs (2):
hsa-miR-145-5p hsa-miR-214-3p
